bethlem myopathy
Homo sapiens, Harmonizome dataset DISEASES Text-mining Gene-Disease Association Evidence Scores

OMIM mapping confirmed by DO. [SN]. (Human Disease Ontology, DOID_0050663)

Set type: disease
Association: gene-disease associations from automated text-mining of biomedical literature
Measurement: association by text-mining

Genes (27):
- COL6A2 (collagen type VI alpha 2 chain)
- COL6A3 (collagen type VI alpha 3 chain)
- COL6A1 (collagen type VI alpha 1 chain)
- COL6A5 (collagen type VI alpha 5 chain)
- PPIF (peptidylprolyl isomerase F)
- ANO5 (anoctamin 5)
- COL12A1 (collagen type XII alpha 1 chain)
- SLC39A2 (solute carrier family 39 member 2)
- PFKL (phosphofructokinase, liver type)
- CAPN3 (calpain 3)
- SELENON (selenoprotein N)
- DYSF (dysferlin)
- LAMA2 (laminin subunit alpha 2)
- LMNA (lamin A/C)
- DMD (dystrophin)
- DAG1 (dystroglycan 1)
- FKRP (fukutin related protein)
- VWF (von Willebrand factor)
- MYH7 (myosin heavy chain 7)
- BNIP3 (BCL2 interacting protein 3)
- CAV3 (caveolin 3)
- EMD (emerin)
- FN1 (fibronectin 1)
- RYR1 (ryanodine receptor 1)
- MYOG (myogenin)
- BECN1 (beclin 1)
- COL1A1 (collagen type I alpha 1 chain)
